# Progressive essential tremor-speech impairment-facial dysmorphism-intellectual disability-abnormal behavior syndrome

Organism: Homo sapiens
Source: Orphanet rare diseases and associated genes

A rare genetic syndromic intellectual disability characterized by global developmental delay, moderate to severe intellectual disability, motor and language impairment, behavioral abnormalities (with mood instability, aggression, and self-mutilation), and progressive hand tremor. Facial dysmorphism includes narrow palpebral fissures, large ears, long philtrum, and prominent chin.

Associated genes (1):
- SLC6A17 (solute carrier family 6 member 17): disease-causing germline mutation(s), PMID:25704603

Identifier: ORPHA:457212
Parent terms: is a Multiple congenital anomalies/dysmorphic syndrome-intellectual disability; is a Rare genetic tremor disorder; is a Genetic multiple congenital anomalies/dysmorphic syndrome-intellectual disability; is a Rare tremor disorder
